Organism: Homo sapiens
Source: Orphanet rare diseases and associated genes

Associated genes (1):
- JMJD1C (jumonji domain containing 1C): major susceptibility factor, PMID:24896186

Disease: Germinoma of the central nervous system
A rare primary germ cell tumor of central nervous system characterized by a space-occupying lesion usually arising in structures around the third ventricle, most commonly the region of the pineal gland and the suprasellar compartment. It is composed of uniform cells resembling primitive germ cells. Clinical manifestations depend on the tumor site and include hydrocephalus, visual disturbances, and endocrine abnormalities. Prognosis is favorable in pure germinomas due to high radiosensitivity.
Identifier: ORPHA:91352
Parent terms: is a Primary germ cell tumor of central nervous system; is a Pituitary hormone deficiency of tumoral origin; is a Extragonadal germinoma
